Disease: synovial sarcoma
Species: Xenopus laevis
Database: Alliance of Genome Resources disease annotations
Description: A synovium cancer which develops in the synovial membrane of the joints.
Identifier: DOID:5485
Synonyms: synovial sarcomas; Synovioma; synoviomas
Parent terms: is a sarcoma; is a synovium cancer; is a Connective Tissue Neoplasms
Evidence codes: IEA electronic annotation

Associated genes (4):
- ss18.L (synovial sarcoma translocation, chromosome 18 L homeolog): implicated via orthology, IEA based on SS18 (Hsa)
- ss18.S (synovial sarcoma translocation, chromosome 18 S homeolog): implicated via orthology, IEA based on SS18 (Hsa)
- smarcb1.L (SWI/SNF related BAF chromatin remodeling complex subunit B1 L homeolog): marker via orthology, IEA based on SMARCB1 (Hsa)
- smarcb1.S (SWI/SNF related BAF chromatin remodeling complex subunit B1 S homeolog): marker via orthology, IEA based on SMARCB1 (Hsa)
